Gene list: defined
Species: Homo sapiens
Database: Harmonizome dataset GeneRIF Biological Term Annotations
Set type: biological term
Association: gene-biological term associations from literature-supported statements describing functions of genes
Measurement: association by literature curation

Genes (441):
A2M, ABCA12, ABCB1, ACAN, ACKR1, ACTN4, ADIPOQ, ADORA2A, ADRA2A, ADRB2, ADRM1, AGO2, AGT, AKT1, AKT2, ALDH1L1, AMH, AMOTL1, ANO10, ANXA1, AP3B1, APC, APOA1, APOA5, APOBEC3C,
APOE, AR, ARL13B, ATM, ATP7B, ATR, ATRIP, AURKA, AVPR2, BCL2, BCL2L1, BCL3, BDKRB2, BLK, BMP1, BMP2, BMP6, BRAF, BRD7, C1QA, C1QB, C1QC, CA2, CACNG2, CALHM1,
CALR, CAPN10, CASP3, CAV1, CBFA2T3, CBFB, CBL, CCKBR, CCL5, CCN3, CCND1, CCRL2, CD14, CD151, CD24, CD274, CD44, CD69, CDC25C, CDC42, CDH1, CDH3, CDK4, CDKN1B, CDKN2A,
CEBPA, CENPA, CEP164, CETP, CFL1, CFLAR, CFTR, CHGA, CHGB, CIITA, CLDN1, CLDN17, CLDN22, CLDN23, CLDN24, CLDN3, CLDN4, CLDN6, CLDN8, CLDN9, CNOT1, CNOT2, CNOT3, CNR2, COCH,
COL1A1, COL5A1, COMMD1, COPS5, CREB1, CREBBP, CRP, CRTC2, CSNK1D, CSNK1E, CST3, CTLA4, CUX1, CXCL10, CXCL12, CXCL8, CXCR2, CXCR3, CXCR4, CYBB, CYP11A1, CYP17A1, CYP21A2, CYYR1, DAO,
DCPS, DDX17, DDX5, DEFB103B, DFFB, DLAT, DLG1, DMD, DOK7, DRD4, DROSHA, DSG1, DST, DYRK1A, EARS2, EBAG9, EFNB2, EGFR, EIF2AK2, ELMO1, ELN, EPAS1, EPHA2, EPHB2, ERBB2,
ERCC1, ERCC2, ERCC5, ERG, ESR1, ESR2, ETS1, F2, FANCC, FAT4, FBXO11, FBXO7, FCGR3A, FERMT3, FGF2, FGFR3, FLCN, FLT3, FOXE3, FOXM1, FOXP3, FUT2, FUT6, G6PD, GALNS,
GBA2, GFAP, GFPT1, GH1, GHRL, GHSR, GIPC3, GJB1, GM2AP1, GNE, GNRH2, GNRHR, GP1BA, GRIN2B, GSK3B, GSTP1, GUCY2D, H3-4, HBD, HFE, HIF1AN, HJV, HLA-C, HLA-DQA1, HLA-DQB1,
HLA-DRB1, HLA-E, HLA-F, HLA-G, HNF1A, HNRNPC, HNRNPD, HOXB4, HSPA4, HSPA5, HSPA8, HSPD1, HTT, HVCN1, IAPP, IFI35, IFN1@, IFNG, IGF1, IGF1R, IGFALS, IGFBP3, IKZF1, IL10, IL11,
IL15, IL17A, IL1B, IL1RN, IL2, IL23R, IL6, INPP5E, INS, INSR, IRF7, ITGA2B, ITGA6, ITGAM, ITGB2, ITGB3, JAK2, JUND, KCNN4, KDM1A, KDR, KIF2C, KIR2DL2, KIR2DS2, KIR3DL1,
KLK14, KLRB1, KMT2A, KMT2D, KNG1, KRAS, LAMB2, LBP, LDLR, LGR5, LMNB1, LRTOMT, LTB4R, LY96, MAP3K8, MAPK4, MAPK9, MAPKAPK5, MARS1, MBL2, MBNL1, MBP, MCCC1, MCCC2, MCM7,
MDK, MDM2, MECP2, MED25, MGMT, MIR181B1, MIR34C, MIR376C, MMAB, MSH2, MST1R, MT-TL1, MTHFR, MTOR, MYB, MYH9, NAA60, NANOG, NBN, NCK1, NEO1, NEUROG1, NEUROG2, NEXMIF, NFE2L2,
NME1, NMI, NMU, NOD2, NOG, NOS2, NOTCH1, NOTCH4, NPHS1, NPM1, NPPB, NR0B2, NR4A1, NSF, NUBP1, NUMA1, NUP35, OFD1, OSM, OTC, PAF1, PAGR1, PAX6, PDCD1, PDE6D,
PDGFB, PDPK1, PF4, PGF, PIH1D1, PLA2G4A, PLA2G4D, PLA2G7, PLAUR, PLCG1, PLK1, PML, POLG, POU3F4, POU5F1, PPARGC1A, PPBP, PPP1R13L, PRAME, PRKACA, PRKD2, PROCR, PROM1, PSMB1, PSMD4,
PTEN, PTPA, PTPN1, PTPN22, RAC1, RARB, RASD2, RASSF1, RB1, RBFOX1, RCAN1, RMND5A, RNASE3, RNF111, RORC, RPA1, RPGRIP1, RPSA, RTN4R, RUNX1, RXRA, SALL2, SCG2, SCG3, SELENOK,
SERPINB7, SERPINE1, SETDB1, SH2B1, SHH, SIRT3, SLC18A2, SLC4A1, SLC6A3, SLC6A4, SMAD1, SMAD2, SMAD3, SMAD4, SNCA, SOST, SOX4, SP1, SPTB, STAT4, SYT14, TAFAZZIN, TCF7L2, TERT, TFAP2A,
TG, TGFB1, TGFB3, TGFBR1, TGFBR3, TGM6, THBS1, TLR3, TLR4, TLR5, TLX1, TNF, TNFAIP6, TNFSF10, TNFSF13B, TOR1A, TP53, TP63, TP73, TRIM5, TRPV6, TRRAP, TSC2, TSEN54, TTN,
TXNRD1, UBE3A, UHRF1, UPK1A, USH2A, VAV1, VDR, VWF, WDR5, WFDC2, WFS1, WT1, XPC, ZBTB33, ZIC1, ZIC4
